# protein K63-linked ubiquitination

Organism: Saccharomyces cerevisiae S288C
Source: Gene Ontology annotations
Aspect: biological process
Evidence codes: IBA biological aspect of ancestor; IDA direct assay; ISS sequence or structural similarity

A protein ubiquitination process in which a polymer of ubiquitin, formed by linkages between lysine residues at position 63 of the ubiquitin monomers, is added to a protein. K63-linked ubiquitination does not target the substrate protein for degradation, but is involved in several pathways, notably as a signal to promote error-free DNA postreplication repair.

Genes annotated directly (5):
- HEL2 (E3 ubiquitin-protein ligase HEL2): involved in, IDA PMID:28757607; IDA PMID:30609991; IDA (part of nonfunctional rRNA decay) PMID:30893611; IDA PMID:31819057
- MMS2 (E2 ubiquitin-conjugating protein MMS2): involved in, IBA
- PRP19 (E3 ubiquitin-protein ligase PRP19): involved in, ISS
- RSP5 (NEDD4 family E3 ubiquitin-protein ligase): involved in, IDA PMID:30893611
- UBC13 (E2 ubiquitin-conjugating protein UBC13): involved in, IBA

Identifier: GO:0070534
Synonyms: protein K63-linked polyubiquitination
Parent terms: is a protein polyubiquitination
